Organism: Homo sapiens
Source: Harmonizome dataset GeneRIF Biological Term Annotations
Set type: biological term
Association: gene-biological term associations from literature-supported statements describing functions of genes
Measurement: association by literature curation

Genes (18):
FMO3, MSMB, IL10, CYP2E1, EXO1, VHL, MIR499A, IL12B, MIR155, CYP1A2, CDKN2A, APC, MIR146A, MIR432, ABCB1, MIR21, TCF7L2, TP53

Gene list: cancerfree
